Organism: Homo sapiens
Source: miEAA, miRTarBase mature

microRNAs (7):
hsa-let-7b-5p hsa-miR-184 hsa-miR-205-5p hsa-miR-27b-3p hsa-miR-326 hsa-miR-335-5p hsa-miR-671-5p

microRNA set: INPPL1
